# PLAGL1 (PLAG1 like zinc finger 1)

Organism: Homo sapiens
Source: ChEA3 tissue library, colon
Content: genes co-expressed with the factor in samples of this tissue

Co-expressed genes (300):
COG1, RNPC3, ATAT1, C9orf152, PLPBP, TMEM176A, ZNF606, AUP1, LAMTOR1, CXCL14, ARF3, GALT, AC011513.3, HOXA3, BBS1, TMEM171, DCAF6, PDSS2, LXN, PRR15L, CAAP1, CDK2AP2, ATOH1, OXNAD1, REEP4,
RNF146, ZNF706, RP11-77K12.1, PCTP, ABHD14B, RNF5, GPR160, AC104532.2, PDLIM1, RP11-20I23.3, B3GNT8, RP11-80H5.5, ANKMY1, ZNRF2, PPDPF, SLC35A4, TMED5, ZNF767P, C1orf210, USP30, MAP1LC3A, NXPE4, DCAKD, GAL3ST2, SQOR,
DNAJC15, NDUFA7, FXYD1, TPP1, PIK3R2, TAPBP, PFN1, CHMP6, RP11-404P21.8, RP11-561C5.4, FOLR2, IQSEC2, TMSB4XP4, SUCLG1, SCAMP2, TMEM72, COMMD7, NPHP3-ACAD11, ABCC11, ZNF226, GNG5, F8A3, NDUFA10, C20orf96, TRIP4,
TMEM98, STAM2, PLPP6, RP11-255H23.2, MARCHF3, UBE2L5, B3GNT6, AP3S2, METAP1, CCL15-CCL14, TRIM3, HECTD2, CUX1, DR1, ABHD8, SPIB, CYP39A1, OST4, NUDT16L2P, LGALS3, ATP23, ABCC10, ZNF691, RAB11B, CPT2,
LRRC24, STARD5, FSAF1, CIAPIN1, CCL28, MAGEH1, CYTH1, MCEE, MANSC1, PEX16, CPE, MS4A4A, CCDC159, PKN2, P2RY6, NOL7, CST3, IL10RB, BORCS8-MEF2B, OLFML3, ZFP64, NDUFA12, TAPBPL, COPS5, TCF7L2,
SYNJ2BP-COX16, CEACAM1, ANO7, RP11-244H3.4, PARP3, ZNF577, FAM120AOS, TCHP, C19orf53, RNASE1, SLC29A3, PTN, TENT2, TMEM69, EMC4, MRPL34, NDUFC2-KCTD14, ZNF507, CARINH, IP6K2, DTNBP1, NXPE1, TMEM26, AC241585.1, BOLA3,
RP4-613B23.5, ALDH2, RBKS, TAB1, KXD1, BTD, MRPL43, DPAGT1, FKBP2, PRSS3, AC004980.7, PRR16, SPIN2B, SOX30, TECR, C14orf119, PLPP5, DSCAML1, DAD1, COPE, RP11-26J3.4, PIGO, POU4F2, CISD1, GPR35,
ZNF576, RAB2A, PHGR1, GSS, WASH3P, PIN1, ZNF682, PIP4K2C, PLPP3, SLC51B, PIAS1, SH3BGRL3, RDH5, ZNHIT6, GOLGA7, SIDT1, ACADM, CCR10, ITM2C, TMEM134, SMAP1, RP11-849H4.2, MEF2D, MPC1, TMEM143,
TCN2, MFSD8, RNLS, FABP5, BOLA2, ANG, RNASE6, PEX14, IFIH1, CCDC92B, COMMD5, CIDECP1, PEX11B, NDUFB4, BLOC1S4, TNFSF10, SPIDR, GANC, FUT6, PTPDC1, PHF11, RFFL, CCNT2, CH507-9B2.1, TBC1D10A,
BIN3, RP1-169K13.3, CAPN13, TTLL4, CLPTM1, TM9SF1, RP11-371E8.4, SUPT7L, STAMBPL1, TMEM175, DDX20, ZDHHC13, GORASP1, GPR34, TMEM176B, SGSM3, CNKSR1, C1orf52, CEACAM7, MIF4GD, CBLC, ARMCX4, RP11-497H16.7, RPH3AL, CDK9,
STX5, FLYWCH2, SNURF, CDPF1, NBR2, FKBP1B, RP5-874C20.8, LRRC26, SEMA6A, HCFC1R1, BRK1, ATF1, RP11-599B13.6, CSF1, SGK3, GGT5, ETFRF1, EWSR1, NAA16, UBA5, ADGRG1, ST3GAL6, FAXDC2, KGD4, POLD4,
OTUB1, FARS2, DND1P1, ZFP3, TMEM230, TOP3A, UBE2E2, GLOD5, MAPK7, RP11-302M6.4, ZSCAN18, SPA17, ABHD11, SLC22A17, ADGRF3, RSBN1L, ATP5PF, NXPE2, EIF2B1, OGDH, FDX1, BFAR, CD209, SSBP2, MSL2
